Organism: Mus musculus
Source: miEAA, GO Annotations indirect mature

microRNAs (2):
- mmu-miR-1953
- mmu-miR-1938

microRNA set: URM1 activating enzyme activity (GO:0042292)
